# protein/peptide distribution: abnormal (hydroxyurea)

Organism: Saccharomyces cerevisiae S288C
Source: Saccharomyces Genome Database phenotype annotations

Genes whose perturbation gives this phenotype (2):
- ECM25 (Ecm25p): null, classical genetics, loss of cell cycle-dependent polarized exocytosis at the bud tip in stressed cells after treatment w PMID:34010635
- RSP5 (NEDD4 family E3 ubiquitin-protein ligase): conditional, classical genetics, elevated temperature (37°C), majority of Rnr2p is redistributed from the nucleus to the cytoplasm in the presence of hydroxyurea PMID:17951556

Parent terms: is a protein/peptide distribution: abnormal
